Organism: Homo sapiens
Source: SMPDB, Enrichment Map gene sets

Genes (20):
- ALDH4A1 (aldehyde dehydrogenase 4 family member A1)
- ARG1 (arginase 1)
- ASL (argininosuccinate lyase)
- ASS1 (argininosuccinate synthase 1)
- CKB (creatine kinase B)
- CPS1 (carbamoyl-phosphate synthase 1)
- DAO (D-amino acid oxidase)
- EPRS1 (glutamyl-prolyl-tRNA synthetase 1)
- GAMT (guanidinoacetate N-methyltransferase)
- GATM (glycine amidinotransferase)
- GLUD1 (glutamate dehydrogenase 1)
- GOT1 (glutamic-oxaloacetic transaminase 1)
- NOS1 (nitric oxide synthase 1)
- OAT (ornithine aminotransferase)
- OTC (ornithine transcarbamylase)
- P4HA3 (prolyl 4-hydroxylase subunit alpha 3)
- PRODH (proline dehydrogenase 1)
- PYCR2 (pyrroline-5-carboxylate reductase 2)
- RARS2 (arginyl-tRNA synthetase 2, mitochondrial)
- SLC25A15 (solute carrier family 25 member 15)

Pathway: Hyperprolinemia Type I
Identifier: SMP0000361
